# Endocardial cells, Heart

Organism: Homo sapiens
Source: ScType database
Tissue: Heart

Expressed markers (15):
- RP11-849I19.1
- AC004562.1
- LEPR (leptin receptor)
- MPZL2 (myelin protein zero like 2)
- HAPLN1 (hyaluronan and proteoglycan link protein 1)
- C3orf36 (chromosome 3 putative open reading frame 36)
- FAM3D (FAM3 metabolism regulating signaling molecule D)
- APCDD1L (APC down-regulated 1 like)
- FOXC1 (forkhead box C1)
- APCDD1 (APC down-regulated 1)
- ANGPTL5 (angiopoietin like 5)
- SALL1 (spalt like transcription factor 1)
- LYPD2 (LY6/PLAUR domain containing 2)
- SLC6A4 (solute carrier family 6 member 4)
- NPPC (natriuretic peptide C)
